Organism: Homo sapiens
Source: Harmonizome dataset HMDB Metabolites of Enzymes
Set type: metabolite
Association: protein-metabolite associations by manual literature curation
Measurement: association by literature curation

Genes (34):
CPT1A, APOA1, LPL, CES1, LIPG, LIPC, LIPE, APOA5, MOGAT3, DGAT1, APOB, CETP, CPT1B, PNLIPRP1, CD36, LIPF, PLB1, PNLIP, MOGAT2, CPT2, PNLIPRP2, APOC3, MTTP, MOGAT1, PNPLA4,
SLC27A1, APOA4, CEL, PNPLA3, MGLL, P4HB, LIPA, APOE, DGAT2

Gene list: TG(18:1(9Z)/18:3(6Z,9Z,12Z)/18:2(9Z,12Z))
Link: http://www.hmdb.ca/metabolites/HMDB50026
